# negative regulation of protein localization to nucleus

Organism: Macaca mulatta
Source: Gene Ontology annotations
Aspect: biological process
Evidence codes: IBA biological aspect of ancestor; IEA electronic annotation

Any process that stops, prevents or reduces the frequency, rate or extent of protein localization to nucleus.

Genes annotated directly (1):
- ILRUN (inflammation and lipid regulator with UBA-like and NBR1-like domains): involved in, IEA; IBA

Genes annotated directly: involved in, IEA (11):
- CTNNA1 (catenin alpha 1)
- LATS1 (large tumor suppressor kinase 1)
- LATS2 (large tumor suppressor kinase 2)
- MARK3 (microtubule affinity regulating kinase 3)
- MFHAS1 (multifunctional ROCO family signaling regulator 1)
- MTOR (mechanistic target of rapamycin kinase)
- OTUD7B (OTU deubiquitinase 7B)
- SIN3A (SIN3 transcription regulator family member A)
- TMEM98 (transmembrane protein 98)
- TRIM40 (tripartite motif containing 40)
- YWHAZ (tyrosine 3-monooxygenase/tryptophan 5-monooxygenase activation protein zeta)

Further genes annotated to more specific terms (11):
APOD, CD36, CHP1, FERMT1, MDFIC, NFKBIA, POLR1A, RAB23, UFM1, YWHAB, YWHAE

Identifier: GO:1900181
Synonyms: down regulation of protein localisation to nucleus; down regulation of protein localization in cell nucleus; down regulation of protein localization in nucleus; down regulation of protein localization to nucleus; down-regulation of protein localisation to nucleus; down-regulation of protein localization in cell nucleus
Parent terms: is a regulation of protein localization to nucleus; is a negative regulation of protein localization
Regulates: negatively regulates protein localization to nucleus
Child terms with annotated genes: negative regulation of protein import into nucleus (10); negative regulation of protein localization to nucleolus (1)
